Disease: adenoma
Species: Xenopus laevis
Database: Alliance of Genome Resources disease annotations
Description: A cell type benign neoplasm that is composed_of epithelial tissue in which tumor cells form glands or glandlike structures.
Identifier: DOID:657
Synonyms: acinar cell adenoma; acinic cell adenoma; adenomas; basal cell adenoma; Basal Cell Adenomas; Monomorphic Adenoma
Parent terms: is a cell type benign neoplasm; is a Glandular and Epithelial Neoplasms
Child terms with annotated genes: colorectal adenoma (36); hepatocellular adenoma (2); villous adenoma (2); colon adenoma (12); cystadenoma (1); pituitary adenoma (26); pleomorphic adenoma (2); bile duct adenoma (2); lung adenoma (1); oxyphilic adenoma (2); adrenal adenoma (2); adenomatoid tumor (2); Islet Cell Adenoma (18); Adenomatous Polyps (15); Mesothelioma (37); Fibroadenoma (4); Pancreatic Adenoma (20)
Evidence codes: IEA electronic annotation

Associated genes (27):
- mafa.S (v-maf avian musculoaponeurotic fibrosarcoma oncogene homolog A S homeolog): implicated via orthology, IEA based on MAFA (Hsa)
- alx4.L (ALX homeobox 4 L homeolog): implicated via orthology, IEA based on ALX4 (Hsa)
- esr1.L (estrogen receptor 1 L homeolog): implicated via orthology, IEA based on ESR1 (Hsa)
- tnc.S (tenascin C S homeolog): marker via orthology, IEA based on TNC (Hsa)
- wnt4.S (Wnt family member 4 S homeolog): marker via orthology, IEA based on WNT4 (Hsa)
- mafa.L (v-maf avian musculoaponeurotic fibrosarcoma oncogene homolog A L homeolog): implicated via orthology, IEA based on MAFA (Hsa)
- apc.L (adenomatous polyposis coli L homeolog): implicated via orthology, IEA based on APC (Hsa)
- alx4.S (ALX homeobox 4 S homeolog): implicated via orthology, IEA based on ALX4 (Hsa)
- wnt2.S (Wnt family member 2 S homeolog): marker via orthology, IEA based on WNT2 (Hsa)
- septin9.L (septin 9 L homeolog): implicated via orthology, IEA based on SEPTIN9 (Hsa)
- ephx1.S (epoxide hydrolase 1, microsomal (xenobiotic) S homeolog): implicated via orthology, IEA based on EPHX1 (Hsa)
- wnt4.L (Wnt family member 4 L homeolog): marker via orthology, IEA based on WNT4 (Hsa)
- efemp1.S (EGF containing fibulin extracellular matrix protein 1 S homeolog): marker via orthology, IEA based on EFEMP1 (Hsa)
- ncam1.S (neural cell adhesion molecule 1 S homeolog): marker via orthology, IEA based on NCAM1 (Hsa)
- septin9.S (septin 9 S homeolog): implicated via orthology, IEA based on SEPTIN9 (Hsa)
- wnt2.L (Wnt family member 2 L homeolog): marker via orthology, IEA based on WNT2 (Hsa)
- fosl1.S (FOS-like antigen 1 S homeolog): marker via orthology, IEA based on FOSL1 (Hsa)
- esr1.S (estrogen receptor 1 S homeolog): implicated via orthology, IEA based on ESR1 (Hsa)
- ephx1.L (epoxide hydrolase 1, microsomal (xenobiotic) L homeolog): implicated via orthology, IEA based on EPHX1 (Hsa)
- fosl1.L (FOS-like antigen 1 L homeolog): marker via orthology, IEA based on FOSL1 (Hsa)
- tp73.L (tumor protein p73 L homeolog): implicated via orthology, IEA based on TP73 (Hsa)
- tp73.S (tumor protein p73 S homeolog): implicated via orthology, IEA based on TP73 (Hsa)
- efemp1.L (EGF containing fibulin extracellular matrix protein 1 L homeolog): marker via orthology, IEA based on EFEMP1 (Hsa)
- apc.S (adenomatous polyposis coli S homeolog): implicated via orthology, IEA based on APC (Hsa)
- ncam1.L (neural cell adhesion molecule 1 L homeolog): marker via orthology, IEA based on NCAM1 (Hsa)
- tnc.L (tenascin C L homeolog): marker via orthology, IEA based on TNC (Hsa)
- esr2.L (estrogen receptor 2 L homeolog): marker via orthology, IEA based on ESR2 (Hsa)

Further genes annotated to more specific terms (153):
selenos.S slc7a5.L usp8.L emx2.S wt1.L traf7.L bmp4.S gpx3.L axin2l.L bcl10.S kdm6a.L ada.S ccnd2.L tnfrsf1a.L chrna7.L jun.L wt1.S ihh.L ptgis.L bcl10.L tet2.L txnrd3.L cdh23.L ccnd2.S rbp4.S
slc7a5.S rbp4.L egfr.S fos.L selenos.L nf2.S gstp1.L f5.L wnt7b.L gpx2.L hpgd.S krasl.L cux1.S slc2a2.L smad10.S hnf1a.S ncoa2.L hnf1a.L plcg1.L mlh1.S tet2.S aip.L bmpr1a.L hpgd.L prl.L
adm.S bap1.L ihh.S btc.S cebpd.S mutyh.L ncoa2.S braf.L prlr.S raf1.S traf7.S prkaca.S gstm1.S btc.L rnf43.L smad10.L rac1.L gpr101.L gpx3.S plag1.L smad4.L birc7.L axin2l.S emx2.L ptgs2.S
cdkn1a.S plcg1.S msh3.L ada.2.S prl.2.S ins.S bmpr1a.S nf2.L prlr.L smo.S adm.L ezh2.S xrcc1.L mapk8.S acvr1b.S ttr.L ezh2.L cxcl12.L fos.S usp8.S avpr1b.S xrcc1.S cyp24a1.S chrna7.S tgfb1.L
kdm6a.S ptch1.L gpr101.S daxx.L wnt7b.S raf1.L cdh23.S jun.S gnas.S krasl.S egfr.L ttr.S txnrd3.S smad4.S prl.2.L acvr1b.L bap1.S ptgs2.L kit.L rnf43.S cxcl12.S ptch1.S gpx2.S nthl1.L kit.S
prkaca.L mapk8.L bmp4.L tgfa.L ins.L prl.S braf.S htra1.L gnas.L plag1.S htra1.S tgfa.S tgfb1.S ada.L setd2.L setd2.S cyp24a1.L birc7.S chka.L ccnd1.S slc2a2.S smo.L ccnd1.L cebpd.L cux1.L
anapc2.L cdkn1a.L tnfrsf1a.S
